# protein-DNA covalent cross-linking activity

Organism: Drosophila melanogaster
Source: Gene Ontology annotations
Aspect: molecular function
Evidence codes: IBA biological aspect of ancestor

Catalysis of the cross-link between a protein and a DNA abasic site, forming a thiazolidine linkage between a DNA ring-opened abasic site and the alpha-amino and sulfhydryl substituents of cysteine residue of the protein.

Genes annotated directly (1):
- CG11986 (uncharacterized protein): enables, IBA

Identifier: GO:0160129
Parent terms: is a lyase activity
